medium-chain fatty acyl-CoA dehydrogenase activity
Bos taurus, Gene Ontology annotations

Catalysis of the reaction: a medium-chain 2,3-saturated fatty acyl-CoA + H+ + oxidized [electron-transfer flavoprotein] = a medium-chain trans-(2E)-enoyl-CoA + reduced [electron-transfer flavoprotein]. A medium-chain fatty acid has an aliphatic tail containing 6 to 12 carbons.

Identifier: GO:0070991
Synonyms: MCAD activity
Parent terms: is a acyl-CoA dehydrogenase activity
Aspect: molecular function
Evidence codes: IBA biological aspect of ancestor; IEA electronic annotation

Genes annotated directly (1):
- ACADM (acyl-CoA dehydrogenase medium chain): enables, IEA; IBA

Genes annotated directly: enables, IEA (6):
- ACADSB (acyl-CoA dehydrogenase short/branched chain)
- ACADL (acyl-CoA dehydrogenase long chain)
- IVD (isovaleryl-CoA dehydrogenase)
- ACAD9 (acyl-CoA dehydrogenase family member 9)
- ACADS (acyl-CoA dehydrogenase short chain)
- ACADVL (acyl-CoA dehydrogenase very long chain)
